GO term: negative regulation of gene expression
Species: Mus musculus
Database: Gene Ontology annotations
Description: Any process that decreases the frequency, rate or extent of gene expression. Gene expression is the process in which a gene's coding sequence is converted into a mature gene product (protein or RNA).
Identifier: GO:0010629
Parent terms: is a regulation of gene expression; is a negative regulation of macromolecule biosynthetic process
Regulates: negatively regulates gene expression
Child terms with annotated genes: negative regulation of cytokine production (338); negative regulation of production of molecular mediator of immune response (35); mRNA catabolic process (145); transposable element silencing (43); post-transcriptional gene silencing (393); negative regulation of translation (180); regulatory ncRNA-mediated gene silencing (447); negative regulation of RNA splicing (31); negative regulation of gene expression, epigenetic (204); mRNA destabilization (101); negative regulation of protein maturation (23); negative regulation of miRNA processing (11); negative regulation of rRNA processing (2); negative regulation of tRNA processing (1)
Aspect: biological process
Further genes annotated only to more specific terms: 1126
Evidence codes: IBA biological aspect of ancestor; IDA direct assay; IEA electronic annotation; IGI genetic interaction; IMP mutant phenotype; ISO sequence orthology; ISS sequence or structural similarity; TAS traceable author statement

Genes annotated directly (225):
- Ace: involved in, IMP (has input Gja1; occurs in heart left ventricle; occurs in cardiac muscle cell) PMID:25017399
- Acvr1b: acts upstream of or within, IMP PMID:23152446
- Acvrl1: involved in, IMP (has input Cd34; occurs in subcardinal vein) PMID:12941632
- Aff2: acts upstream of or within, IMP PMID:23562910
- Akt1 (Akt serine/threonine kinase 1): involved in, IDA (has input RNAcentral:URS000069B691_10090; occurs in cardiac muscle cell) PMID:19933931
- Aplnr: acts upstream of, IMP (has input Gja4; occurs in aorta endothelium; has input Gja5; occurs in aorta endothelium; has input UniProtKB:P29533) PMID:23603510
- Apoe: involved in, IMP (has input Lgmn; occurs in artery) PMID:18377911
- Atf6b: acts upstream of or within, ISS
- Atp2b4: involved in, IMP (occurs in lung endothelial cell; has input Ptgs2; part of negative regulation of calcineurin-NFAT signaling cascade) PMID:25147342; IMP (occurs in lung endothelial cell; has input Rcan1; part of negative regulation of calcineurin-NFAT signaling cascade) PMID:25147342; IEA; ISO
- Axin1: acts upstream of or within, IDA PMID:18076571
- Bbs2: acts upstream of or within, IMP (negatively regulates gene expression) PMID:18317593; IMP (negatively regulates gene expression) PMID:19150989
- Bbs4: acts upstream of or within, IMP (negatively regulates gene expression) PMID:18317593; IMP (negatively regulates gene expression) PMID:19150989
- Bcl11a (BCL11 transcription factor A): acts upstream of or within, IMP (negatively regulates gene expression) PMID:19657335
- Bmp2: acts upstream of, ISO | acts upstream of or within, IDA PMID:15322112 | involved in, IEA; ISO
- Bmp4: acts upstream of or within, IDA PMID:11493558 | involved in, IEA; ISO
- Bmpr1a: acts upstream of or within, IMP (has input Nppa; occurs in cardiac atrium; has input Bmp10; occurs in cardiac atrium) PMID:11854453
- Ccdc3: acts upstream of or within, IMP (occurs in liver; has input Cidea) PMID:28827783; IMP (occurs in liver; has input Scd1) PMID:28827783; IMP (occurs in liver; has input Fasn) PMID:28827783; IMP (occurs in liver; has input Pparg) PMID:28827783; 2 more | involved in, IBA
- Ccl3: involved in, ISS
- Ccn2: acts upstream of or within, IMP PMID:18597638
- Cd36: involved in, IMP (occurs in platelet; part of cellular response to oxidative stress; occurs in macrophage; part of cellular response to oxidative stress; occurs in heart) PMID:20978343
- Cdkn1a: acts upstream of or within, IMP PMID:11981756
- Chmp1a: acts upstream of or within, ISS; ISO
- Cited2: involved in, ISS; ISO; IEA
- Cldn5: involved in, IMP (has input Cldn1; occurs in brain microvascular endothelial cell) PMID:30734065; IEA; ISO
- Cnpy2: acts upstream of, IMP (has input Mylip) PMID:22378787
- Cryaa: acts upstream of or within, IMP PMID:17893660
- Cryab: acts upstream of or within, IMP PMID:17893660
- Ctcf (CCCTC-binding factor): involved in, IMP PMID:18614575
- Ctnnb1 (catenin beta 1): involved in, IMP (has input Shh; occurs in floor plate; part of dopaminergic neuron differentiation) PMID:19122665; ISO
- Dicer1: acts upstream of, ISO | involved in, ISO
- Dysf: acts upstream of or within, IMP (has input Cdc42) PMID:18276788; IMP (has input Rac1) PMID:18276788
- Eif2ak3: acts upstream of or within, IMP PMID:23152784
- Emilin1: involved in, IMP (occurs in aortic valve; part of aortic valve morphogenesis; has input Tgfb1) PMID:25056700; IMP (occurs in aortic valve; part of aortic valve morphogenesis; has input Lamp2) PMID:25056700; IMP (occurs in aortic valve leaflet; part of aortic valve morphogenesis; has input Tagln; occurs in myofibroblast cell; negatively regulates cell activation) PMID:25056700; IMP (occurs in aortic valve leaflet; part of aortic valve morphogenesis; has input Mmp9; positively regulates extracellular matrix assembly) PMID:25056700; 8 more
- Eng: involved in, IMP (occurs in subcardinal vein; has input Cd34) PMID:12941632
- Epm2a: acts upstream of or within, IMP PMID:18824542
- Fermt1: involved in, IMP PMID:24681597
- Fgfr1: acts upstream of or within, IMP PMID:18191119; IGI with Fgfr4 PMID:24259513
- Fgfr3 (fibroblast growth factor receptor 3): acts upstream of or within, IMP PMID:20053668
- Fgfr4: acts upstream of or within, IGI with Fgfr1 PMID:24259513
- Fmr1: involved in, IMP PMID:23235829; ISO
- Foxp3: acts upstream of or within, IDA (has input Tigit) PMID:24501220; IDA (has input Cyp11a1) PMID:24501220; IDA (has input Il2) PMID:24501220
- Fyn: involved in, IMP PMID:20978343
- Gata3: acts upstream of or within, IMP PMID:17357106
- Gata4: involved in, IDA (occurs in cardiac muscle cell; has input Bcl2l11) PMID:25590961
- Gata5: involved in, IMP (has input Nppa; occurs in heart left ventricle; part of aortic valve morphogenesis) PMID:21633169; IMP (has input Nppa; occurs in interventricular septum; part of aortic valve morphogenesis) PMID:21633169; IMP (has input Rbpj; occurs in heart; part of aortic valve morphogenesis) PMID:21633169; IMP (has input Nppb; occurs in heart left ventricle; part of aortic valve morphogenesis) PMID:21633169; 1 more
- Ggnbp2: acts upstream of or within, IDA PMID:26764350; IMP PMID:26764350
- Gja1 (gap junction protein, alpha 1): acts upstream of or within, IMP PMID:19439426
- Gper1: involved in, ISS; ISO; IEA
- Hdac5: acts upstream of or within, IMP PMID:23926128
- Hey1: acts upstream of or within, IMP PMID:22615585 | involved in, IDA PMID:16025100; IEA
- Hey2: acts upstream of or within, IMP PMID:20382855; IMP PMID:22615585 | involved in, IMP PMID:16025100; IEA
- Heyl: acts upstream of or within, IMP PMID:22615585 | involved in, IEA
- Hinfp: involved in, ISS; IEA; ISO
- Hmgb2: involved in, IDA PMID:23495099
- Id1: acts upstream of or within, IMP PMID:20231428
- Id2: involved in, IMP PMID:18474814; ISO
- Id3: acts upstream of or within, IDA PMID:23523789
- Ifng: involved in, IDA (occurs in microglial cell; has input Mrc1) PMID:29061364; IDA (occurs in bone marrow macrophage; has input Slc40a1; occurs in bone marrow macrophage; has input Pfkfb1; occurs in microglial cell) PMID:29061364; ISO
- Igf1: involved in, IDA (has input RNAcentral:URS000069B691_10090; occurs in cardiac muscle cell) PMID:19933931; IEA; ISO
- Inppl1: acts upstream of or within, IMP PMID:15654325
- Iqgap3: acts upstream of or within, IMP (negatively regulates gene expression) PMID:18604197
- Kantr: acts upstream of or within, IMP PMID:26034286
- Kdm2a (lysine (K)-specific demethylase 2A): acts upstream of or within, IMP PMID:25463925
- Kpna7: acts upstream of or within, IMP (occurs in 2-cell stage embryo; has input Hdac3) PMID:20699224
- L3mbtl2: acts upstream of or within, IMP PMID:22770845
- Ldlr: involved in, IMP (has input RNAcentral:URS0000329B12_10090; occurs in arch of aorta) PMID:24255059
- Lgals9: involved in, IMP PMID:23408620
- Lrp1: involved in, IMP (has input Tgfb1; occurs in pulmonary artery; has input Ccn2; occurs in pulmonary artery; has input Nox4) PMID:31023188
- Mael: acts upstream of or within, IMP (negatively regulates gene expression) PMID:18694567
- Mef2c: involved in, IMP PMID:16680724
- Met: acts upstream of or within, IMP PMID:23994610
- Mir129-2 (microRNA 129-2): acts upstream of or within, IDA PMID:22684256
- Mir133a-1: acts upstream of or within, IDA PMID:21628588
- Mir133a-1hg: involved in, IDA (has input Mef2a) PMID:29606596
- Mir133a-2: acts upstream of or within, IDA PMID:21628588
- Mir134: acts upstream of or within, IDA PMID:18806776
- Mir135a-1: acts upstream of or within, IDA PMID:21628588
- Mir135a-2: acts upstream of or within, IDA PMID:21628588
- Mir137: acts upstream of or within, IDA PMID:21628588
- Mir140: acts upstream of or within, IDA PMID:24349493
- Mir154: acts upstream of or within, IDA PMID:25959411
- Mir155: acts upstream of or within, IMP PMID:22517757
- Mir15a: acts upstream of or within, IDA PMID:19416898
- Mir18: acts upstream of or within, IDA (occurs in totipotent stem cell; negatively regulates gene expression; has input Sox17) PMID:23152446; IDA (occurs in totipotent stem cell; negatively regulates gene expression; has input Cer1) PMID:23152446; IDA (occurs in totipotent stem cell; negatively regulates gene expression; has input Foxa2) PMID:23152446; IDA (occurs in totipotent stem cell; negatively regulates gene expression; has input Cldn6) PMID:23152446
- Mir181b-1: acts upstream of or within, IDA PMID:18762567
- Mir181b-2: acts upstream of or within, IDA PMID:18762567
- Mir186: acts upstream of or within, IMP PMID:26710318
- Mir196a-1: acts upstream of or within, IDA PMID:15105502
- Mir196a-2 (microRNA 196a-2): acts upstream of or within, IDA PMID:15105502
- Mir196b: acts upstream of or within, IDA PMID:15105502
- Mir1a-1: acts upstream of or within, IMP PMID:21690310
- Mir1a-2: acts upstream of or within, IMP PMID:21690310
- Mir1b: acts upstream of or within, IMP PMID:21690310
- Mir204: acts upstream of or within, IDA PMID:21628588
- Mir205: acts upstream of or within, IDA PMID:21628588
- Mir208b: acts upstream of or within, IDA PMID:19726871
- Mir217: acts upstream of or within, IDA PMID:21628588
- Mir218-1: acts upstream of or within, IDA PMID:20947829; IMP PMID:20947829
- Mir218-2: acts upstream of or within, IDA PMID:20947829; IMP PMID:20947829
- Mir219a-1: acts upstream of or within, IDA PMID:20223197
- Mir219a-2: acts upstream of or within, IDA PMID:20223197
- Mir21a: acts upstream of or within, IMP PMID:19147652
- Mir23a: acts upstream of or within, IDA PMID:21628588; IGI with Sgms1os1 (has input Pten) PMID:24101522
- Mir24-1: acts upstream of or within, IMP PMID:24824656
- Mir24-2: acts upstream of or within, IDA PMID:24824656
- Mir296: acts upstream of or within, IDA PMID:18806776
- Mir29a: acts upstream of or within, IDA PMID:21522133
- Mir29b-1: acts upstream of or within, IDA PMID:21522133
- Mir29b-2: acts upstream of or within, IDA PMID:21522133
- Mir29c: acts upstream of or within, IDA PMID:21522133
- Mir301: acts upstream of or within, IDA (has input Pias3) PMID:22517757
- Mir30c-1: acts upstream of or within, IDA PMID:21628588
- Mir30c-2: acts upstream of or within, IDA PMID:21628588
- Mir320: acts upstream of or within, IDA (has input Cdkn1c) PMID:22925886 | involved in, IEA
- Mir330: acts upstream of or within, IDA PMID:21993888
- Mir338: acts upstream of or within, IDA PMID:21628588
- Mir34a: acts upstream of or within, IDA PMID:19895913
- Mir34b: acts upstream of or within, IDA PMID:19895913; IGI with Mir34c PMID:24982181; IGI with Mir449a PMID:24982181; IGI with Mir449c PMID:24982181; 1 more
- Mir34c: acts upstream of or within, IDA PMID:21628588; IGI with Mir34b PMID:24982181; IGI with Mir449a PMID:24982181; IGI with Mir449c PMID:24982181; 1 more
- Mir370 (microRNA 370): acts upstream of or within, IDA PMID:23399934; IMP (has input Dnmt3a) PMID:23399934 | involved in, IEA
- Mir382: involved in, IDA PMID:29606596
- Mir411: involved in, IDA PMID:29606596
- Mir449a: acts upstream of or within, IGI with Mir34b PMID:24982181; IGI with Mir34c PMID:24982181; IGI with Mir449c PMID:24982181; IGI with Mir449b PMID:24982181
- Mir449b: acts upstream of or within, IGI with Mir34b PMID:24982181; IGI with Mir34c PMID:24982181; IGI with Mir449a PMID:24982181; IGI with Mir449c PMID:24982181
- Mir449c: acts upstream of or within, IGI with Mir34b PMID:24982181; IGI with Mir34c PMID:24982181; IGI with Mir449a PMID:24982181; IGI with Mir449b PMID:24982181
- Mir450b: acts upstream of or within, ISO PMID:22367714
- Mir470 (microRNA 470): acts upstream of or within, IDA PMID:18806776
- Mir489: acts upstream of or within, IDA (has input Dek) PMID:22358842
- Mir494: acts upstream of or within, IDA PMID:20837890
- Mir511: acts upstream of or within, IDA (has input Mrc1) PMID:22832163
- Mir539: acts upstream of or within, IMP PMID:24710105
- Mir541 (microRNA 541): involved in, IDA PMID:29606596; IEA
- Mir543: involved in, IDA PMID:29606596
- Mir574: acts upstream of or within, IDA (has input Nfat5; occurs in kidney inner medulla collecting duct epithelial cell) PMID:24389345
- Mir675: acts upstream of or within, IMP PMID:24532688
- Mir702: acts upstream of or within, IDA (has input Cdkn1a) PMID:22925886 | involved in, IEA
- Mir874 (microRNA 874): acts upstream of or within, IDA PMID:24462679
- Mirlet7a-1: acts upstream of or within, IDA (negatively regulates gene expression; has input Lin28a) PMID:18604195; IDA (negatively regulates gene expression; has input Trim71) PMID:18604195; IGI with Mirlet7a-2 (occurs in embryonic stem cell; negatively regulates gene expression; has input Sox17) PMID:23152446; IGI with Mirlet7a-2 (occurs in embryonic stem cell; negatively regulates gene expression; has input Cer1) PMID:23152446; 2 more
- Mirlet7a-2: acts upstream of or within, IDA (occurs in neural stem cell; negatively regulates gene expression) PMID:18604195; IGI with Mirlet7a-1 PMID:23152446
- Mkks: acts upstream of or within, IMP (negatively regulates gene expression) PMID:18317593; IMP (negatively regulates gene expression) PMID:19150989
- Morc1: involved in, IMP (negatively regulates gene expression) PMID:26275923
- Msr1: involved in, IMP (occurs in microglial cell; has input Scarb1) PMID:11240025
- Msx1: acts upstream of, IMP PMID:24028588
- Msx1os: acts upstream of or within, IDA PMID:11390985
- Myt1: acts upstream of or within, IMP PMID:17928203
- Ndn: acts upstream of or within, IDA (has input E2f1) PMID:12198120; IDA (has input E2f4) PMID:12198120
- Noct: involved in, IMP PMID:20685873
- Nog: acts upstream of or within, IDA PMID:21624478
- Nos2: involved in, IGI with UniProtKB:P35228 (has input Cat) PMID:12085352; IEA; ISO
- Npm1: acts upstream of or within, IGI with Trp53 PMID:18625840
- Ocln (occludin): involved in, IMP (has input Cldn2; occurs in small intestine) PMID:21415414; IEA; ISO
- Olfm1: involved in, ISS
- Ovol2: involved in, IDA (part of cellular response to transforming growth factor beta stimulus; part of regulation of epithelial to mesenchymal transition; has input Zeb1; part of cellular response to transforming growth factor beta stimulus; part of regulation of epithelial to mesenchymal transition) PMID:28455959
- Parp10: involved in, IBA; IEA; ISO
- Parp14: involved in, IBA; IEA; ISO
- Parp9: involved in, IBA; IEA; ISO
- Pawr: involved in, IMP (has input Ly6a; occurs in fibroblast of cardiac tissue) PMID:25472717; IMP (has input Cdh2; occurs in fibroblast of cardiac tissue) PMID:25472717; IMP (has input Vim; occurs in fibroblast of cardiac tissue) PMID:25472717; IMP (has input Pou5f1; occurs in fibroblast of cardiac tissue) PMID:25472717; 1 more
- Pdgfb: involved in, ISS; ISO
- Pias3: acts upstream of or within, IDA (has input Nfatc1) PMID:17442941; IDA (has input Oscar) PMID:17442941
- Picalm: involved in, ISS; ISO
- Pink1: involved in, IMP (has input Bag5; occurs in substantia nigra) PMID:24475098; ISO
- Pla2g3: acts upstream of or within, IDA (has input Ide) PMID:26637123; ISO (has input Ide) PMID:26637123 | involved in, IEA
- Plag1: involved in, IDA PMID:19808959
- Pmp22: acts upstream of or within, IMP PMID:23847051
- Pou3f2: involved in, IMP PMID:23069940
- Pou4f1: involved in, IMP (has input Pou4f2; occurs in embryo; occurs in heart; occurs in cardiac muscle cell; has input Ccnd1) PMID:28594399
- Pou5f1: involved in, IDA PMID:23495099
- Pparg: acts upstream of, ISO | acts upstream of or within, IDA (occurs in carotid artery segment; occurs in vascular associated smooth muscle cell; part of wound healing involved in inflammatory response; has input Il1b; occurs in carotid artery segment) PMID:21880694; IMP (occurs in thoracic aorta; occurs in vascular associated smooth muscle cell; part of cellular response to platelet-derived growth factor stimulus; has input Il1b; occurs in thoracic aorta) PMID:21880694 | involved in, IMP (has input Tgfb1; occurs in lung) PMID:28467929; IMP (has input Ccn2; occurs in lung) PMID:28467929; IMP (has input Acta2; occurs in lung) PMID:28467929; ISO; 1 more
- Ppp2cb: acts upstream of, ISO | acts upstream of or within, ISO
- Ppp3ca: involved in, IDA (has input Mcm7; occurs in heart; happens during calcineurin-NFAT signaling cascade) PMID:24161931; IDA (has input RNAcentral:URS00000C85B2_10090; occurs in heart; happens during calcineurin-NFAT signaling cascade; has input RNAcentral:URS000075C178_10090; occurs in heart) PMID:24161931
- Prdm1: acts upstream of or within, IMP PMID:21670299
- Prkaa1: involved in, IGI with Prkaa2 (part of cellular response to oxidative stress; positively regulates cytoplasmic stress granule assembly; has input Eif4g1; part of cellular response to oxidative stress; positively regulates cytoplasmic stress granule assembly) PMID:27430620
- Prkaa2: involved in, IGI with Prkaa1 (part of cellular response to oxidative stress; positively regulates cytoplasmic stress granule assembly; has input Eif4g1; part of cellular response to oxidative stress; positively regulates cytoplasmic stress granule assembly) PMID:27430620
- Ptbp1: involved in, IGI with Lncpnky (has input Ptbp2) PMID:25800779; IMP (has input Ptbp2) PMID:25800779; IEA
- Ptpn22: involved in, IMP (occurs in synovial joint; has input Il1b; occurs in colonic mucosa; has input Il1b; has input Tnf) PMID:23871208; IMP (occurs in myeloid dendritic cell; happens during cellular response to muramyl dipeptide; has input Il6; has input Tnf) PMID:23991106; ISO
- Rara: acts upstream of or within, IGI with Trim24 PMID:18026104
- Rb1: acts upstream of or within, IMP (has input Nanos1) PMID:25100735; ISO PMID:25100735
- Rbl1 (RB transcriptional corepressor like 1): acts upstream of or within, ISO PMID:25100735
- Rbl2 (RB transcriptional corepressor like 2): acts upstream of or within, ISO PMID:25100735
- Rcor1 (REST corepressor 1): involved in, IDA PMID:15907476
- Rest: involved in, IDA PMID:15907476; IMP PMID:9771705; IDA PMID:11039732; IDA PMID:10490617; 1 more
- Rnaseh2b: acts upstream of or within, IMP (negatively regulates gene expression) PMID:22802351
- Robo1: involved in, IDA (has input UniProtKB:A0A2I3BR72; occurs in outflow tract; happens during heart valve development) PMID:25691540
- Rock2: involved in, IMP (has input Nos3; occurs in brain microvascular endothelial cell; part of response to ischemia; occurs in cerebral cortex; has input Nos3) PMID:29353861
- Ros1: acts upstream of or within, IMP PMID:12773415
- Rxra: involved in, TAS PMID:20299672
- Samd7: involved in, IDA PMID:23565263
- Setdb1: involved in, IBA; ISO
- Sfmbt2: involved in, ISS; ISO
- Sfrp1: acts upstream of or within, IMP PMID:19850029 | involved in, IEA; ISO
- Sfrp2: involved in, IDA PMID:10980594
- Sgms1os1: acts upstream of or within, IGI with Mir23a PMID:24101522
- Shh: involved in, IMP PMID:16396903
- Slc24a3: acts upstream of or within, IMP (has input UniProtKB:A0A0J9YMK6; occurs in male organism; occurs in kidney) PMID:28602864; IMP (has input Calb1; occurs in male organism; occurs in kidney) PMID:28602864; IMP (has input Trpv5; occurs in female organism; occurs in kidney) PMID:28602864; IMP (has input Trpv5; occurs in male organism; occurs in kidney) PMID:28602864; 3 more
- Slc35h1: acts upstream of or within, IDA PMID:20837470
- Slit2: acts upstream of or within, IGI with Slit3 PMID:18829537
- Slit3: acts upstream of or within, IGI with Slit2 PMID:18829537
- Smad2: acts upstream of or within, IMP PMID:23152446 | involved in, IEA
- Smcr8: involved in, ISS; IEA; ISO
- Sox11: involved in, IMP PMID:19808959; IEA; ISO
- Sox9 (SRY (sex determining region Y)-box 9): acts upstream of or within, IMP PMID:24218621
- Spi1: involved in, IMP (occurs in microglial cell; has input Apoe; occurs in microglial cell; has input Clu) PMID:28628103; IEA; ISO
- Sry (sex determining region of Chr Y): acts upstream of or within, IDA PMID:11869290
- Tbk1: involved in, IMP PMID:18665841
- Tcf4: acts upstream of or within, IDA PMID:20231428
- Tcl1: acts upstream of or within, IMP PMID:17938240
- Tgfb1: acts upstream of, ISO | acts upstream of or within, ISO (has input Cdh1) PMID:29529050 | involved in, IMP (occurs in aortic valve; has input Runx2) PMID:26634652; IEA; ISO
- Tgfb2 (transforming growth factor, beta 2): involved in, IDA (has input Net1) PMID:21984612; IEA; ISO
- Tgfbr3: involved in, IDA (has input RNAcentral:URS000075A91E_10090; occurs in fibroblast of cardiac tissue) PMID:22960625
- Tiparp (TCDD-inducible poly(ADP-ribose) polymerase): acts upstream of or within, ISO PMID:23275542
- Tmf1: acts upstream of or within, IMP PMID:22553199
- Tnf: acts upstream of, ISO | acts upstream of or within, IDA (occurs in adipocyte; has input Adig) PMID:26427354; ISO | involved in, IEA; ISO
- Trp53: acts upstream of or within, IGI with Npm1 PMID:18625840
- Trp53cor1: acts upstream of or within, IMP PMID:20673990
- Trp53inp1: involved in, IMP (part of response to transforming growth factor beta; has input Col1a1; occurs in fibroblast of cardiac tissue; part of response to transforming growth factor beta; has input Col3a1) PMID:26589288
- Vegfa: acts upstream of or within, IMP PMID:22886301 | involved in, IEA; ISO
- Vhl: acts upstream of or within, IMP PMID:22627278 | involved in, ISO
- Vps35: involved in, IMP (has input Lamp1) PMID:26203154; IMP (has input Snca; occurs in substantia nigra pars compacta; occurs in adult organism; occurs in dopaminergic neuron) PMID:26203154
- Wnt4: acts upstream of or within, IMP PMID:11948913 | involved in, ISS; IEA; ISO
- Wnt8b: acts upstream of or within, IMP (negatively regulates gene expression) PMID:19890917
- Zbtb20: involved in, IMP PMID:23776228
- Zbtb7b: acts upstream of or within, IDA PMID:23034280
- Zc3h12a: involved in, IMP PMID:18178554; IEA
- Zfp281 (zinc finger protein 281): involved in, ISS; IEA; ISO
- Zmpste24: acts upstream of or within, IMP PMID:16079796; IMP PMID:23117660

Genes annotated directly: involved in, IEA; ISO (56):
- Anxa7 (annexin A7)
- Apln (apelin)
- Atoh8 (atonal bHLH transcription factor 8)
- Cd28 (CD28 antigen)
- Cd34 (CD34 antigen)
- Cd3e (CD3 antigen, epsilon polypeptide)
- Chd4 (chromodomain helicase DNA binding protein 4)
- Cldn19 (claudin 19)
- Cldn3 (claudin 3)
- Cnot7 (CCR4-NOT transcription complex, subunit 7)
- Crkl (Crk like proto-oncogene, adaptor protein)
- Ddrgk1 (DDRGK domain containing 1)
- Dgkq (diacylglycerol kinase, theta)
- Dll4 (delta like canonical Notch ligand 4)
- Dnmt1 (DNA methyltransferase 1)
- Erp29 (endoplasmic reticulum protein 29)
- Esr1 (estrogen receptor 1 (alpha))
- Fgf15 (fibroblast growth factor 15)
- Flot2 (flotillin 2)
- Gata2 (GATA binding protein 2)
- Hand2 (heart and neural crest derivatives expressed 2)
- Havcr2 (hepatitis A virus cellular receptor 2)
- Hdac1 (histone deacetylase 1)
- Hif1a (hypoxia inducible factor 1, alpha subunit)
- Hras (Hras proto-oncogene, GTPase)
- Itgb8 (integrin beta 8)
- Kdm4a (lysine (K)-specific demethylase 4A)
- Kdr (kinase insert domain protein receptor)
- Klf4 (Kruppel-like transcription factor 4 (gut))
- Lgmn (legumain)
- Mif (macrophage migration inhibitory factor (glycosylation-inhibiting factor))
- Myadm (myeloid-associated differentiation marker)
- Mycn (Mycn proto-oncogene, bHLH transcription factor)
- Nfkb1 (nuclear factor of kappa light polypeptide gene enhancer in B cells 1, p105)
- Nkx3-1 (NK3 homeobox 1)
- Notch1 (notch 1)
- Notch2 (notch 2)
- Nr0b2 (nuclear receptor subfamily 0, group B, member 2)
- Oprd1 (opioid receptor, delta 1)
- Park7 (Parkinson disease (autosomal recessive, early onset) 7)
- Prkn (parkin RBR E3 ubiquitin protein ligase)
- Psen1 (presenilin 1)
- Ptrh2 (peptidyl-tRNA hydrolase 2)
- Rack1 (receptor for activated C kinase 1)
- Rbms3 (RNA binding motif, single stranded interacting protein)
- Sh3gl2 (SH3-domain GRB2-like 2)
- Sirt1 (sirtuin 1)
- Stc2 (stanniocalcin 2)
- Stox1 (storkhead box 1)
- Tardbp (TAR DNA binding protein)
- Tle5 (TLE family member 5, transcriptional modulator)
- Trim6 (tripartite motif-containing 6)
- Yap1 (yes-associated protein 1)
- Yy1 (YY1 transcription factor)
- Zfp148 (zinc finger protein 148)
- Zfp410 (zinc finger protein 410)

Genes annotated directly: involved in, ISO (65):
Crhr2 Ncor1 Prdm4 Hspa4 Rel App Creb3l1 Cd46 Myc Dip2a Max Snx12 Fbxw7 Agt Mycs Lrp3 Hnrnpd Foxl2 Abcc2 Insr Nr1h2 Daxx Foxp1 Wwp2 Hdac8
Mapt Mbd1 Brip1 Eif4a3l2 Zfp503 Wdr35 Nrxn1 Serpine1 Vegfb Pick1 Scx Nme1 Cilp Dyrk1a Upk3b C1qtnf3 Ccr1 Pcx Stat3 Eif4a3l1 Cpne1 Map2k2 Eif4a3 Pik3cd Ccr1l1
Ttbk1 Musk Aurka Pum2 Tnfrsf1a Ucn2 Akirin2 Src Aif1 Keap1 Pdcd10 Hsf1 Ndfip2 Ndfip1 Il1b

Genes annotated directly: involved in, IBA (4):
- D1Pas1 (DNA segment, Chr 1, Pasteur Institute 1)
- Ddx3x (DEAD box helicase 3, X-linked)
- Ddx3y (DEAD box helicase 3, Y-linked)
- Setdb2 (SET domain, bifurcated 2)

Genes annotated directly: involved in, IEA (16):
Fxr2 Zc3h12c Prkca Hbs1l N4bp1 Zc3h12b Nynrin Rida Phb1 Pgr Zc3h12d Pth Hnrnpk Khnyn Pml Fxr1

Genes annotated directly: involved in, ISO; IEA (20):
- Adipor2 (adiponectin receptor 2)
- Adnp (activity-dependent neuroprotective protein)
- Anapc2 (anaphase promoting complex subunit 2)
- Bak1 (BCL2-antagonist/killer 1)
- Ccnb1 (cyclin B1)
- Creb1 (cAMP responsive element binding protein 1)
- Crh (corticotropin releasing hormone)
- Edn1 (endothelin 1)
- Ezh2 (enhancer of zeste 2 polycomb repressive complex 2 subunit)
- Hes1 (hes family bHLH transcription factor 1)
- Map2k1 (mitogen-activated protein kinase kinase 1)
- Map3k7 (mitogen-activated protein kinase kinase kinase 7)
- Mdm2 (MDM2 proto-oncogene)
- Mecp2 (methyl CpG binding protein 2)
- Pik3ca (phosphatidylinositol-4,5-bisphosphate 3-kinase catalytic subunit alpha)
- Rad21 (RAD21 cohesin complex component)
- Serpinf1 (serine (or cysteine) peptidase inhibitor, clade F, member 1)
- Srsf6 (serine and arginine-rich splicing factor 6)
- Tgif1 (TGFB-induced factor homeobox 1)
- Ucn (urocortin)

Genes annotated directly: acts upstream of, ISO (9):
- Gsk3b (glycogen synthase kinase 3 beta)
- Ins1 (insulin I)
- Ins2 (insulin II)
- Mark1 (MAP/microtubule affinity regulating kinase 1)
- Nts (neurotensin)
- Prkar1a (protein kinase, cAMP dependent regulatory, type I, alpha)
- Slc7a5 (solute carrier family 7 (cationic amino acid transporter, y+ system), member 5)
- Smad3 (SMAD family member 3)
- Smad5 (SMAD family member 5)

Genes annotated directly: acts upstream of or within, ISO (7):
Celf1 Adam10 Ube2e2 Cdk1 Slc2a10 Ube2e3 Ube2e1
